Organism: Rattus norvegicus
Source: Gene Ontology annotations
Aspect: biological process
Evidence codes: ISO sequence orthology

Genes annotated directly (2):
- Xndc1n (XRCC1 N-terminal domain containing 1, N-terminal like): acts upstream of or within, ISO
- Trpc2 (transient receptor potential cation channel subfamily C member 2): acts upstream of or within, ISO

GO term: negative regulation of male mating behavior
Any process that stops, prevents or reduces the frequency, rate or extent of male mating behavior.
Identifier: GO:1902436
Synonyms: down regulation of male mating behavior; down-regulation of male mating behavior; downregulation of male mating behavior
Parent terms: is a negative regulation of behavior; is a regulation of male mating behavior; is a negative regulation of reproductive process
Regulates: negatively regulates male mating behavior
